Organism: Drosophila melanogaster
Source: Alliance of Genome Resources disease annotations
Evidence codes: IEA electronic annotation

Associated genes (1):
- mRpS28 (mitochondrial ribosomal protein S28): implicated via orthology, IEA based on MRPS28 (Hsa)

Disease: combined oxidative phosphorylation deficiency 47
A combined oxidative phosphorylation deficiency that has material basis in homozygous or compound heterozygous mutation in the MRPS28 gene on chromosome 8q21.13.
Identifier: DOID:0112114
Synonyms: COXPD47
Parent terms: is a autosomal recessive disease; is a combined oxidative phosphorylation deficiency
